Organism: Homo sapiens
Source: HGNC gene groups

Members (3):
- TAGLN
- TAGLN2
- TAGLN3

Gene group: Transgelin family (TAGLN)
Transgelins are cytoskeleton proteins that regulate actin-activated myosin motor functions in smooth muscle contraction and non-muscle cell motility during adhesion, migration, proliferation, phagocytosis, wound healing, inflammatory response and fibrotic tissue remodeling. Transgelins consist of one CH domain, one actin-binding motif and one calponin-like (CLIK) motif. Transgelins lack the C-terminal variable region found in Calponins. References: PMID:37363722.
Identifier: HGNC group 3746
Parent terms: subgroup of Calponin/transgelin family
